# HSFY1 (heat shock transcription factor Y-linked 1)

Organism: Homo sapiens
Source: ChEA3 tissue library, breast
Content: genes co-expressed with the factor in samples of this tissue

Co-expressed genes (300):
OR4A49P, SEC14L3, CYP3A43, CALN1, HSP90AA5P, CH17-60O17.11, IGHVII-44-2D, ZNF382, RP11-552E4.3, GYPE, FAM163A, RP11-383G6.4, C12orf56, ZNF548, AMER2, OR2A14, ZMYM6, MTND2P3, RP11-1324A7.2, AGGF1P8, RNASE11, RP11-444B24.2, RP11-79J24.1, RP11-655B23.1, FLVCR1,
RP11-667K14.8, RBMXL1, OR4C9P, RP11-281O15.5, PLEKHA3P1, AC002400.1, LAMTOR3P2, RP11-756D7.1, PMS2P11, NXT1P1, RP11-368M16.8, SUCLG2P2, FAUP2, TRAV8-3, AGGF1P7, AC016734.2, USP11, ARL4AP1, RP11-262M14.2, ATP1B3P1, GPR75, RPS27AP14, LSM3P4, SETD1A, RP11-271K11.1,
PSMD11, CTD-3214H19.12, RP11-182N22.7, RINL, RPL5P19, RP11-381O7.3, ZNF17, PRMT1P1, RRN3P1, PPP6R2P1, RP1-15D7.1, RBMXP1, RP11-382D8.3, FAM27D1, TRIM60, OR2A25, POLN, PSMA6P1, RP11-129H15.4, ACTBP12, ZNF44, AGGF1P4, ZNF529, ZNF663P, CFAP299,
GABRG3, AC105443.2, IGHV3-35, RP11-74M13.5, TBC1D29P, FAM131A, AGGF1P5, PINLYP, DEFB108B, CTD-2014N11.1, KRTAP9-6, CTD-3222D19.2, KRT8P17, FAUP1, RP11-126O22.6, TOX4P1, FDXACB1, EBLN2, CARMIL3, RPH3A, NXT1, BTBD6P1, PRELID1P1, UBE2Q2P2, SACK1C,
MTND4P30, RPL7P56, C20orf144, RP11-126O22.8, FBXW4P1, ZNF596, PRKD2, SLC5A7, RP11-113C12.4, ARHGDIG, TEX13A, FNTB, AC131097.4, SUPT20HL2, S1PR4, PSAT1P2, CDK5RAP1, RP11-543B16.2, MTCO3P21, ZNF724, AC129778.2, OR2A12, DDX39A, HSPE1P10, ZNF723,
RP11-718B12.1, RBM48, ZNF101, RP11-34P1.1, ARL8A, VAX1, FAM124B, RP11-548H18.2, RP11-162O14.1, RP11-162O14.2, AC096582.9, CTD-2651B20.4, HLA-T, PECR, RIMS1, USP16, RP11-798G7.4, DUS3L, NANOGNB, GIMAP1, GPR21, GGNBP1, USP9YP21, RP11-762H8.2, RP11-213G2.5,
RP11-33O4.2, SLC22A20P, TUBB8P10, ZNF273, APBA2, SYCP2L, ACADL, CTC-484M2.1, RP11-621K7.1, RFC5, HAVCR1, TUBB3P1, XRRA1, MTND1P10, KCNJ10, RP11-23E10.4, CFAP97D1, TRAV9-2, TSSK3, RP11-333E13.2, RPL32P9, AC083899.1, OR7D2, CTD-3105H18.14, NFATC3,
MRLN, KDM2B, BMS1P17, RP11-325E5.4, ZFP37, SMIM21, NBPF17P, RPL7P50, VSTM4, PABPC3, TPT1P3, RP11-435I10.3, TSSK2, NR2C1, RP11-380N8.6, LRRIQ1, FLT3LG, RP4-701O16.5, GDPD4, PTGES3L, GPX6, RP11-1109M24.14, BRD8, CD160, C2orf80,
GPR63, CATSPER2P1, LRRC49, BLOC1S3, RP11-44D5.1, NR4A2, CTD-2265D6.2, FAM216B, IMPG2, RP11-820K3.3, RP11-468E2.4, RGS13, UBE2FP1, CSRNP1, RP6-22P16.1, SYTL4, PABPC1P11, OR13I1P, TBX6, ACTG1P9, TUNAR, ENPP7P8, CTD-2521M24.4, RP11-253E3.1, PKD2L2,
PABPC1P4, CRIPTO3, RPL13AP23, ZNF233, LILRA5, RFTN1P1, MYL10, GUK1, TRIM33, MAP7D2, HIGD2B, FAM221A, DDX50P1, IL2RA, NHEJ1, BNIP3P28, ZKSCAN5, LRRC2, AP006285.1, AP006285.2, TMPRSS7, RP11-58E21.1, FBXO40, CCR4, COPS7B,
ENPP6, AC009414.1, POMZP3, TCF23, FAM117B, GLRA2, SLC9A7P1, JMY, PABPC1P1, GPAA1P2, TIPE1, FUT1, THOC5, DHODH, NBPF12, IRF9, TEFM, UGT1A7, IGHVII-28-2, KRABD4, MID1IP1, NDE1P2, PABPC1P2, UBE2L5, SRL,
CTD-2063L20.1, TAS2R4, HSCB, NPM1P43, SYT5, SMCO4, ZNF99, RP11-314A20.1, RP11-77K12.7, SPMIP8, RP11-995C19.2, FAM216A, HSP90AB7P, NFKB2, LRRC37A5P, CHRM5, ST8SIA5, HAMP, SCN10A, FAM229B, AIRE, RAB42, ODAD1, AC025335.1, RBMXP4
